# autosomal recessive nonsyndromic deafness 110

Organism: Rattus norvegicus
Source: Rat Genome Database disease ontology annotations
Evidence codes: ISO sequence orthology

An autosomal recessive nonsyndromic deafness characterized by prelingual, bilateral hearing loss that has material basis in homozygous or compound heterozygous mutation in the COCH gene on chromosome 14q12.

Genes annotated directly (1):
- Coch (cochlin): ISO from OMIM

Identifier: DOID:0111644
Synonyms: autosomal recessive deafness-110; DFNB110; HEARING LOSS, AUTOSOMAL RECESSIVE 110
Parent terms: is a autosomal recessive nonsyndromic deafness
